microRNA set: negative regulation of high voltage-gated calcium channel activity (GO:1901842)
Species: Homo sapiens
Database: miEAA, GO Annotations mature

microRNAs (1):
hsa-miR-499a-5p
